GO term: mRNA transcription by RNA polymerase II
Species: Arabidopsis thaliana
Database: Gene Ontology annotations
Description: The cellular synthesis of messenger RNA (mRNA) from a DNA template by RNA polymerase II, originating at an RNA polymerase II promoter.
Identifier: GO:0042789
Synonyms: mRNA transcription from Pol II promoter; mRNA transcription from RNA polymerase II promoter
Parent terms: is a transcription by RNA polymerase II; is a mRNA transcription
Aspect: biological process
Evidence codes: IBA biological aspect of ancestor; NAS non-traceable author statement

Genes annotated directly (3):
- NRPB1 (RNA polymerase II large subunit): involved in, IBA
- CBP20 (CAP-binding protein 20): involved in, NAS PMID:24354960
- ABH1 (ARM repeat superfamily protein): involved in, NAS PMID:24354960

Complexes and other annotated entities (1):
- Nuclear cap-binding complex: involved in, NAS PMID:24354960
